Gene set: Infant T Acute Lymphoblastic Leukemia
Species: Homo sapiens
Database: Harmonizome dataset DisGeNET Gene-Disease Associations
Link: https://www.disgenet.org/browser/0/1/0/C4288891
Set type: disease
Association: gene-disease associations curated from genetic association studies
Measurement: genetic association by data aggregation from genome-wide association and other genetic association studies

Genes (73):
- CD59 (CD59 molecule (CD59 blood group))
- LYL1 (LYL1 basic helix-loop-helix family member)
- FCER2 (Fc epsilon receptor II)
- TP53 (tumor protein p53)
- KMT2A (lysine methyltransferase 2A)
- DUSP1 (dual specificity phosphatase 1)
- NFATC3 (nuclear factor of activated T cells 3)
- RAP1GDS1 (Rap1 GTPase-GDP dissociation stimulator 1)
- JAK3 (Janus kinase 3)
- NOTCH1 (notch receptor 1)
- PIK3CA (phosphatidylinositol-4,5-bisphosphate 3-kinase catalytic subunit alpha)
- IRX3 (iroquois homeobox 3)
- CD34 (CD34 molecule)
- PRDM16 (PR/SET domain 16)
- TLX1 (T cell leukemia homeobox 1)
- AKT1 (AKT serine/threonine kinase 1)
- CDK4 (cyclin dependent kinase 4)
- PLK1 (polo like kinase 1)
- ARSA (arylsulfatase A)
- FBXW7 (F-box and WD repeat domain containing 7)
- LMO1 (LIM domain only 1)
- YY1 (YY1 transcription factor)
- PIK3CB (phosphatidylinositol-4,5-bisphosphate 3-kinase catalytic subunit beta)
- CCND2 (cyclin D2)
- DLL4 (delta like canonical Notch ligand 4)
- MEF2C (myocyte enhancer factor 2C)
- DNMT3A (DNA methyltransferase 3 alpha)
- BCL2 (BCL2 apoptosis regulator)
- FLT3 (fms related receptor tyrosine kinase 3)
- ASRGL1 (asparaginase and isoaspartyl peptidase 1)
- TSN (translin)
- CSF2 (colony stimulating factor 2)
- SET (SET nuclear proto-oncogene)
- MAPK7 (mitogen-activated protein kinase 7)
- NUP98 (nucleoporin 98 and 96 precursor)
- CD33 (CD33 molecule)
- MME (membrane metalloendopeptidase)
- NRAS (NRAS proto-oncogene, GTPase)
- CDKN2B (cyclin dependent kinase inhibitor 2B)
- IFNG (interferon gamma)
- PAX5 (paired box 5)
- PSMB6 (proteasome 20S subunit beta 6)
- NOTCH3 (notch receptor 3)
- CTNNB1 (catenin beta 1)
- ATN1 (atrophin 1)
- IGFBP7 (insulin like growth factor binding protein 7)
- KHDRBS1 (KH RNA binding domain containing, signal transduction associated 1)
- IL3RA (interleukin 3 receptor subunit alpha)
- DLL1 (delta like canonical Notch ligand 1)
- CYLD (CYLD lysine 63 deubiquitinase)
- ABCB1 (ATP binding cassette subfamily B member 1)
- STAT3 (signal transducer and activator of transcription 3)
- BCR (BCR activator of RhoGEF and GTPase)
- SHQ1 (SHQ1, H/ACA ribonucleoprotein assembly factor)
- SCLY (selenocysteine lyase)
- PIK3CD (phosphatidylinositol-4,5-bisphosphate 3-kinase catalytic subunit delta)
- CDKN2A (cyclin dependent kinase inhibitor 2A)
- KRT7 (keratin 7)
- MYC (MYC proto-oncogene, bHLH transcription factor)
- POGLUT1 (protein O-glucosyltransferase 1)
- TLX3 (T cell leukemia homeobox 3)
- BAALC (BAALC binder of MAP3K1 and KLF4)
- HES1 (hes family bHLH transcription factor 1)
- PDGFRA (platelet derived growth factor receptor alpha)
- CD47 (CD47 molecule)
- MLLT10 (MLLT10 histone lysine methyltransferase DOT1L cofactor)
- AFDN (afadin, adherens junction formation factor)
- JAK1 (Janus kinase 1)
- CD7 (CD7 molecule)
- KIT (KIT proto-oncogene, receptor tyrosine kinase)
- FOXO3 (forkhead box O3)
- TAL1 (TAL bHLH transcription factor 1, erythroid differentiation factor)
- PIK3CG (phosphatidylinositol-4,5-bisphosphate 3-kinase catalytic subunit gamma)
